RBFOX1
Homo sapiens, miEAA, NPInter mature

microRNAs (2):
hsa-miR-224-3p, hsa-miR-129-2-3p
